SETD3
Homo sapiens, miEAA, NPInter mature

microRNAs (28):
- hsa-miR-1182
- hsa-miR-1251-5p
- hsa-miR-193a-3p
- hsa-miR-216a-3p
- hsa-miR-216b-5p
- hsa-miR-22-3p
- hsa-miR-28-3p
- hsa-miR-3137
- hsa-miR-3139
- hsa-miR-3140-3p
- hsa-miR-339-3p
- hsa-miR-33b-3p
- hsa-miR-342-3p
- hsa-miR-371a-3p
- hsa-miR-373-3p
- hsa-miR-4280
- hsa-miR-517-5p
- hsa-miR-520g-3p
- hsa-miR-520h
- hsa-miR-548c-3p
- hsa-miR-548n
- hsa-miR-548t-5p
- hsa-miR-558
- hsa-miR-595
- hsa-miR-616-3p
- hsa-miR-708-3p
- hsa-miR-758-3p
- hsa-miR-888-3p
